# Epithelial cell, Thyroid, Anaplastic thyroid carcinoma

Organism: Homo sapiens
Source: CellMarker 2.0
Tissue: Thyroid
Condition: Anaplastic thyroid carcinoma

Marker genes (1):
- CDH1 (cadherin 1): experiment (PMID 32719445)

Cell Ontology: CL:0000066
Papers: IGF2BP1 is the first positive marker for anaplastic thyroid carcinoma diagnosis. Modern pathology : an official journal of the United States and Canadian Academy 2020 (PMID 32719445)
